Organism: Rattus norvegicus
Source: miEAA, GO Annotations indirect mature

microRNAs (3):
- rno-miR-29a-3p
- rno-miR-29b-3p
- rno-miR-29c-3p

microRNA set: sterol biosynthetic process (GO:0016126)
